# White-Kernohan syndrome

Organism: Homo sapiens
Source: GenCC gene-disease validity submissions

Genes (1):
- DDB1 (damage specific DNA binding protein 1): strong (autosomal dominant, Labcorp Genetics (formerly Invitae)) PMID:33743206; strong (autosomal dominant, G2P) PMID:33743206; strong (autosomal dominant, PanelApp Australia) PMID:33743206; supportive (autosomal dominant, Orphanet) PMID:33743206

Identifier: MONDO:0859169
